Organism: Homo sapiens
Source: Harmonizome dataset DGIdb Drug Targets 2026
Set type: drug
Association: protein-drug associations by data aggregation and curation
Measurement: association by data aggregation

Genes (38):
CFHR4, POU5F1, TRH, PSORS1C1, EPHX1, UGT2B15, ALDH5A1, AQP4, UGT1A6, MTHFR, SCN2A, GGT1, SLC2A1, CYP1A1, UGT1A9, NTF3, NAT2, TG, CYP19A1, SCN7A, SCN1A, SCN11A, VEGFA, SCN3A, SCN4A,
CYP3A5, SCN8A, SCN5A, XK, SCN10A, SCN9A, HLA-B, CYP2C9, CYP2C19, CYP1A2, CYP2D6, CYP3A4, NFE2L2

Gene list: PHENYTOIN SODIUM
Link: https://dgidb.org/results?searchType=drug&searchTerms=PHENYTOIN SODIUM
